Phenotype: Neonatal inspiratory stridor
Species: Homo sapiens
Database: Human Phenotype Ontology gene annotations
Identifier: HP:0004875
Parent terms: is a Neonatal respiratory distress; is a Inspiratory stridor

Genes with this phenotype in their diseases (2):
- SCN4A (sodium voltage-gated channel alpha subunit 4): Paramyotonia congenita of Von Eulenburg (ORPHA:684, frequent)
- KIF22 (kinesin family member 22): Spondyloepimetaphyseal dysplasia with joint laxity, leptodactylic type (ORPHA:93360, occasional)
